E2F8 (E2F transcription factor 8)
Homo sapiens, RegNetwork

Targets (2):
- CCND1 (cyclin D1)
- E2F1 (E2F transcription factor 1)
